GO term: glucoside transport
Species: Canis lupus familiaris
Database: Gene Ontology annotations
Description: The directed movement of glucosides into, out of or within a cell, or between cells, by means of some agent such as a transporter or pore. Glucosides are glycosides in which the sugar group is a glucose residue.
Identifier: GO:0042946
Parent terms: is a glycoside transport
Aspect: biological process
Evidence codes: IEA electronic annotation

Genes annotated directly (1):
- SLC50A1 (solute carrier family 50 member 1): involved in, IEA
